Salvelinus fontinalis: curated Gene Ontology annotations
Source: UniProt-GOA
Evidence codes: ISS sequence or structural similarity

axon (cellular component, GO:0030424)
- pvalb1 (Parvalbumin): located in, ISS (part of Purkinje cell; part of vestibulolateralis lobe)

axon terminus (cellular component, GO:0043679)
- pvalb1: located in, ISS (part of Purkinje cell)

basal plasma membrane (cellular component, GO:0009925)
- Q71AW5 (Cytochrome P450 1A): located in, ISS (part of hepatocyte; part of liver perisinusoidal space)

cytoplasm (cellular component, GO:0005737)
- Q71AW5: located in, ISS (part of hepatocyte; part of cholangiocyte)

dendrite (cellular component, GO:0030425)
- pvalb1: located in, ISS (part of Purkinje cell; part of corpus cerebelli)

endoplasmic reticulum membrane (cellular component, GO:0005789)
- stard3 (StAR-related lipid transfer protein 3): colocalizes with, ISS

endoplasmic reticulum-endosome membrane contact site (cellular component, GO:0140284)
- stard3: located in, ISS

extracellular region (cellular component, GO:0005576)
- gnrh3 (Progonadoliberin-3): located in, ISS

heterochromatin (cellular component, GO:0000792)
- Q71AW5: located in, ISS (part of hepatocyte)

late endosome membrane (cellular component, GO:0031902)
- stard3: located in, ISS

microvillus membrane (cellular component, GO:0031528)
- Q71AW5: located in, ISS (part of bile canaliculus)

mitochondrial inner membrane (cellular component, GO:0005743)
- fdxr (NADPH:adrenodoxin oxidoreductase, mitochondrial): located in, ISS

mitochondrial matrix (cellular component, GO:0005759)
- star (Steroidogenic acute regulatory protein, mitochondrial): located in, ISS

mitochondrial outer membrane (cellular component, GO:0005741)
- star: located in, ISS

mitochondrion (cellular component, GO:0005739)
- fdxr: located in, ISS

nuclear membrane (cellular component, GO:0031965)
- Q71AW5: located in, ISS (part of hepatocyte)

organelle membrane contact site (cellular component, GO:0044232)
- stard3: located in, ISS

perinuclear region of cytoplasm (cellular component, GO:0048471)
- Q71AW5: located in, ISS (part of hepatocyte)

rough endoplasmic reticulum (cellular component, GO:0005791)
- Q71AW5: located in, ISS (part of hepatocyte)

smooth endoplasmic reticulum (cellular component, GO:0005790)
- Q71AW5: located in, ISS (part of hepatocyte)

cholesterol transfer activity (molecular function, GO:0120020)
- star: enables, ISS
- stard3: enables, ISS

protein homodimerization activity (molecular function, GO:0042803)
- stard3: enables, ISS

cholesterol transport (biological process, GO:0030301)
- stard3: involved in, ISS

glucocorticoid biosynthetic process (biological process, GO:0006704)
- star: involved in, ISS

intracellular cholesterol transport (biological process, GO:0032367)
- star: involved in, ISS

obsolete vesicle tethering to endoplasmic reticulum (biological process, GO:0099044)
- stard3: involved in, ISS
